Organism: Homo sapiens
Source: miEAA, miRWalk GO mature

microRNAs (7):
hsa-miR-215-5p, hsa-miR-124-3p, hsa-miR-196a-5p, hsa-miR-155-5p, hsa-let-7d-5p, hsa-miR-192-5p, hsa-miR-943

microRNA set: GO0008853 exodeoxyribonuclease iii activity
